Transcription factor: FOXP3 (forkhead box P3)
Species: Homo sapiens
Database: ChEA3 tissue library, pancreas
Content: genes co-expressed with the factor in samples of this tissue

Co-expressed genes (300):
CD247, TRGC1, TRBV29-1, IL2RB, TRGV7, FASLG, NCR3, TRBC1, IFNG, TRAF3IP3, TPTE2P5, CD3E, IL16, PYHIN1, TRAC, PTPRC, IPCEF1, BTLA, SH2D1A, CD28, ARHGAP9, CEACAM21, ICAM3, TRAT1, MYO1G,
TXK, C11orf21, GZMB, WDFY4, SLAMF6, GVINP1, ANO2, SKAP1, GAB3, FAM78A, CTB-133G6.1, BANK1, GZMA, MORC3, TAGAP, MEF2C, DTHD1, P2RY8, DOCK8, SASH3, IRAG2, SAMSN1, CX3CR1, PPP1R16B, LCK,
PTPN22, FLI1, STK4, PRF1, ADGRE1, CD244, SCLT1, CD2, RARRES2P4, NME8, ARHGAP25, P2RY10, DOCK2, ARHGAP15, NKG7, AF146191.1, PIK3CG, IKZF1, NCKAP1L, IL7R, XXBAC-BCX360G3.2, XXBAC-BPG554J19.2, GNGT2, TBX21, GIMAP5,
BMS1P7, WAS, LCP2, GAPT, PSTPIP1, CCL5, PILRA, RP11-313P13.4, BIN2, FGFBP2, AC013264.1, SP140, PTPRCAP, RCSD1, DOK2, SNX20, TOMM20P2, FGD3, CCDC7, AKNA, CYTIP, AC018755.18, UBASH3A, FYB1, PLEK,
FCER1G, WIPF1, FCRL6, GIMAP2, MEOX2, CD48, ARHGEF6, CTSW, GIMAP7, BCL11B, CD37, APBB1IP, TRGV8, TNMD, MYO1F, CC2D2B, IRF4, NCF1B, CD40LG, GPR65, CLC, CST7, MAP3K7CL, IKZF3, PRKCB,
SEMA4D, TRGV3, SLA, MAP4K1, PIK3R5, GOLGA8O, BCL2, STK17B, TIPE2, TBC1D31, ITGAL, ABI3, BTK, AC009950.1, CMTM2, GPSM3, NLRC3, HCLS1, CXCR1, SH2D3C, CORO1A, TMEM71, C12orf42, LY86, TKTL1,
EVI2B, PTPN6, AL078584.1, GMFG, MYL4, STK10, DAPP1, GPR55, APLF, GZMH, JAML, ZCCHC7, INPP5D, CD300A, PRKCQ, PPBP, KLRB1, RAB37, SEPTIN6, OR6R1P, ARHGDIB, GIMAP8, TRGV4, CD5L, CNTLN,
FGR, FAM13B, RASA3, GRAP2, CYTH4, NCF1, ZNF831, MATK, TEC, PIP4K2A, PGBD4P1, PTPN7, RASAL3, CD79B, BTNL10P, ZEB2, KLRC4-KLRK1, RGS18, MOB3A, RASSF2, CELF2, TRDC, IRAK3, UTS2, TNFSF8,
CASP1, CTD-3092A11.3, CCDC175, GIMAP6, TCL1A, CPNE5, RP11-632K20.7, MAX, KIR3DL2, LSP1, NCF4, IRF8, RIPOR2, H3C10, KLRF1, GNLY, CD1C, SH3BGRL, TRGV5P, CD52, ARL11, CD53, MBNL1, FCMR, CLEC10A,
GFI1B, RNASE3, AIF1, CD27, STX11, SLFN14, RP11-75L1.2, NIN, RASGRP2, LST1, LCP1, TYROBP, PREX2, RAB8A, SH2D1B, CRTAM, CAVIN2, GIMAP4, TXLNB, PCMTD1, SIGLEC9, H2BC7, KIF2A, FCGR3A, FCN2,
KLHDC1, FCRL3, PIK3CD, NHSL2, DPEP2, AC079325.6, CLEC17A, NFATC2, HVCN1, TMSB4XP1, PSTPIP2, DEF6, FLACC1, H2BC9, CARD8, RUBCNL, RFTN1, ARRB2, ARHGAP10, PVRIG, BCL2A1, THEM5, MNDA, F13A1, IGKV2D-28,
DOK3, LYN, IGLL5, THEMIS, STAP1, GIMAP1, TFEC, RP11-1094M14.8, FTH1P22, MORC1, ZNF366, DYTN, RGS6, APOL3, KIF28P, RGS10, FNBP1, NRGN, PARVG, CYBB, NFATC3, ERBIN, BANP, H1-3, ERG
